Compound: Alfatradiol
Species: Homo sapiens
Database: DSigDB
Evidence: PubChem bioassay activity

Targets (5):
- NR1H4 (nuclear receptor subfamily 1 group H member 4)
- AR (androgen receptor): Ratio Potency (uM) 0.302424 uM; Potency 0.4981 uM; Ratio Potency (uM) 1.07551 uM; Potency 1.2301 uM
- NR1I2 (nuclear receptor subfamily 1 group I member 2): Potency 39.8107 uM
- NR3C1 (nuclear receptor subfamily 3 group C member 1): Potency 6.2702 uM
- ESR1 (estrogen receptor 1): Ratio Potency (uM) 0.001 uM; Potency 0.0013 uM; Potency 0.0017 uM; Ratio Potency (uM) 0.00240263 uM
